MP:0000473 abnormal stomach glandular epithelium morphology
Mus musculus, Enrichr library MGI Mammalian Phenotype 2017

Set type: genes associated with a phenotype

Genes (15):
- Agr2 (anterior gradient 2)
- Bhlha15 (basic helix-loop-helix family, member a15)
- Foxl1 (forkhead box L1)
- Hhip (Hedgehog-interacting protein)
- Hnf1a (HNF1 homeobox A)
- Kcne2 (potassium voltage-gated channel, Isk-related subfamily, gene 2)
- Keap1 (kelch-like ECH-associated protein 1)
- Ocln (occludin)
- Shh (sonic hedgehog signaling molecule)
- Slc26a9 (solute carrier family 26, member 9)
- Slc9a1 (solute carrier family 9 (sodium/hydrogen exchanger), member 1)
- Slc9a4 (solute carrier family 9 (sodium/hydrogen exchanger), member 4)
- Smad4 (SMAD family member 4)
- Spdef (SAM pointed domain containing ets transcription factor)
- Vsig1 (V-set and immunoglobulin domain containing 1)
